microRNA set: intestinal epithelial structure maintenance (GO:0060729)
Species: Rattus norvegicus
Database: miEAA, GO Annotations indirect mature

microRNAs (4):
- rno-miR-181c-5p
- rno-miR-199a-5p
- rno-miR-101a-3p
- rno-miR-27a-3p
